Organism: Danio rerio
Source: Alliance of Genome Resources disease annotations
Evidence codes: IEA electronic annotation

Associated genes (3):
- drd1b (dopamine receptor D1b): marker via orthology, IEA based on Drd1 (Rno)
- tgfb1a (transforming growth factor, beta 1a): implicated via orthology, IEA based on TGFB1 (Hsa)
- tgfb1b (transforming growth factor, beta 1b): implicated via orthology, IEA based on TGFB1 (Hsa)

Further genes annotated to more specific terms (2):
- mims1b (mitochondrial inner membrane structural 1b)
- mims1a (mitochondrial inner membrane structural 1a)

Disease: tracheal stenosis
A pathological narrowing of the TRACHEA.
Identifier: DOID:3227
Synonyms: stenosis of trachea; Tracheal Stenoses
Parent terms: is a tracheal disease
Child terms with annotated genes: spondyloepimetaphyseal dysplasia with tracheal stenosis and ectodermal dysplasia (2)
